Disease: Vacuolar Neuromyopathy
Species: Homo sapiens
Database: Rat Genome Database disease ontology annotations
Identifier: DOID:9005244
Synonyms: MDRV; Muscular Dystrophy, Autosomal Dominant, With Rimmed Vacuoles
Parent terms: is a muscular dystrophy
Evidence codes: EXP inferred from experiment; IAGP association of genotype and phenotype

Genes annotated directly (2):
- DNAJB6 (DnaJ heat shock protein family (Hsp40) member B6): IAGP from ClinVar PMID:16199547; IAGP from ClinVar PMID:22366786; IAGP from ClinVar PMID:24033266; 2 more
- PLIN4 (perilipin 4): EXP from CTD; IAGP from OMIM; IAGP from ClinVar PMID:25741868
